Disease: dilated cardiomyopathy 1E
Species: Xenopus tropicalis
Database: Alliance of Genome Resources disease annotations
Description: A dilated cardiomyopathy that has material basis in mutation in the SCN5A gene on chromosome 3p22.2.
Identifier: DOID:0110433
Synonyms: cardiomyopathy, dilated, with conduction disorder and arrhythmia; CDCD2; CMD1E; dilated cardiomyopathy with conduction defect 2
Parent terms: is a autosomal dominant disease; is a dilated cardiomyopathy
Evidence codes: IEA electronic annotation

Associated genes (1):
- scn5a (sodium channel, voltage gated, type V alpha subunit): implicated via orthology, IEA based on SCN5A (Hsa)
